Organism: Homo sapiens
Source: Harmonizome dataset TISSUES Text-mining Tissue Protein Expression Evidence Scores
Set type: tissue
Association: protein-tissue associations from automated text-mining of biomedical literature
Measurement: association by text-mining

Genes (381):
PAX6, OLIG2, PTF1A, RELN, NES, TBR1, ASCL1, OLIG3, EMX2, SHH, NEUROG2, GSX2, EMX1, CUX2, HES5, PAFAH1B1, NOTCH1, CALB2, GFAP, DBX1, OTX1, NPAS3, PAX2, ISL1, NEUROG1,
FEZF2, SKOR2, DCX, NKX2-2, CCDC85C, FABP7, RBFOX3, RICTOR, PWP2, NEUROD6, DLL1, FOXG1, SATB2, SNX12, CALB1, ASPM, ATOH1, NTN1, PRDM12, OLIG1, OTX2, SOX1, MAP2, ATF5, DNAAF4,
LMX1A, FLNA, CTNND2, KIAA0319, NAA25, DCDC2, PCNA, LHX9, PAX3, ARFGEF2, NCAN, CTNNA1, INPP5F, CEND1, PTPRZ1, LHX2, RYK, MIS12, VEPH1, CDH2, CEP120, SOX2, VAX1, PAX7, LHX5,
SEMA5B, PALMD, CYTH4, LHX6, IQSEC1, DDX54, FEZF1, RBPJ, MECOM, CELSR1, CEP152, PRDM8, PSEN1, CNTN2, KLF10, ZBTB20, NEUROD4, GPC4, FGF2, MEGF11, PCNT, KIRREL2, GSX1, PLP1, FARP2,
PRDM6, CDH20, SLC1A3, IGSF8, CUX1, LRP10, MYO10, EFNB1, PVALB, RFNG, MAZ, ZNF503, POU3F3, EPS15L1, DLL3, NEO1, CTNNA2, GBX2, NDEL1, SOX10, NOTCH2NLA, NOTCH2, FRS3, WNT7B, SMC4,
ZFHX4, LBX1, DCC, NTM, FZD10, RAPH1, WNT1, LAMB2, GLI1, MFNG, RPL37, UNC5C, CDK5, LSAMP, QKI, DPYSL3, MAP1B, MNX1, SOX3, EPHB3, TH, CNTN3, SOX8, BDNF, CYFIP1,
SOX9, TRIM33, FRMD7, FGFR3, MDGA1, ZIC5, CNTN1, KCNA3, EVX1, NOG, TLX3, ZWINT, PHGDH, EOMES, CDKN1C, SRSF10, PDGFRA, MSX2, SMC2, UNC5D, METRN, FOXP4, ADGRV1, CC2D1A, TLE2,
POU3F2, TNC, DCLK1, EPHA5, EN1, LRRN1, NUMB, SEMA3A, DLX1, SSRP1, GPC6, HOXC10, EPS15, AXIN2, SOX11, MPP3, SEMA4C, VLDLR, DMRT3, MAP4, ADAMTS20, TGIF2, BBX, CDH4, YWHAE,
DLX5, APBB1, CDK5RAP2, SMC1A, BCL11B, PDGFD, DPYSL4, EPHA3, FOXP2, CPAP, SOX6, RPL4, SOX21, POLA1, ISL2, ACTR3, SPAG6, LMO3, CASP3, EPHA4, H3-7, MS4A3, LGR6, H3-3A, H3-3B,
NEUROD1, PLXNB2, GJA1, NPAT, GALC, BTG2, NUDC, WNT3A, MSX1, OPCML, PRSS12, ID4, ITGA8, LMX1B, CLTB, MDK, CRBN, FOXP1, RACGAP1, HNF4A, GDF10, NCAM1, INSM1, PITX3, PCSK1N,
PARD3, FAT4, TLE3, TUBA1C, SOX13, NR2F2, HIVEP2, CTNNB1, PLAGL2, RAC3, NKX2-1, NELL2, BCAN, RAC1, LPAR4, HGFAC, EN2, DKK4, CDC42, ADGRG1, MBP, MTMR2, NOTCH3, FRZB, FGF1,
UNC5A, CAMK1, CDKN3, TAF1L, ZNF423, CDH11, HOXD3, FUT9, LRP6, HMGN2, CHAT, PROM1, TECTA, TLE5, NR2E1, GLB1, CDH8, BMP4, SLC12A7, GDF7, ZFHX3, TLE4, NOTCH4, FGFR1, FZD3,
SEMA5A, TNFRSF19, ALDH1L1, ACTR2, LILRA6, NGF, RALB, FN1, LINGO1, CRMP1, MMP15, EPHB2, SMC3, PORCN, LGR4, PLAGL1, STAT3, ANLN, ATP2B3, SZRD1, ADAMTS9, KLF15, HOXD10, MAPT, DLX6,
SDF4, B3GAT1, NEUROD2, GAD2, WNT8B, LMO1, MYH10, SEMA3C, GLI3, SP9, PLCD1, DKK2, KIF1B, GRM5, STK26, DNTT, LFNG, NEDD9, HOXB3, GLUL, SHC1, CNTF, NFIA, GJC1, NAV1,
RTN4, DES, CARD16, LDB1, SLC12A6, LHX1, ELSPBP1, HTR1F, KNL1, PLAG1, STK38, SCGN, EPS8, EGLN2, SIX6, NR2F1, HAX1, NDUFB11, E2F5, ROBO4, CNTN6, HES1, EFNB2, CDKN2D, EFNB3,
MAP3K12, NFIX, SH2D5, TAF1, INPP5A, ENO2

Gene set: ventricular zone
There are two primary regions that are thought to give rise to neurons that make up the cerebellum. The first region is the ventricular zone (the roof of the fourth ventricle). This area produces Purkinje cells and deep cerebellar nuclear neurons. (BRENDA Tissue and Enzyme Source Ontology, BTO_0003654)
